Organism: Mus musculus
Source: MSigDB 2026.2.Mm, GO biological process

Members (24):
- Cartpt (CART prepropeptide)
- Cck (cholecystokinin)
- Ceacam2 (CEA cell adhesion molecule 2)
- Crh (corticotropin releasing hormone)
- Crhr1 (corticotropin releasing hormone receptor 1)
- Crhr2 (corticotropin releasing hormone receptor 2)
- Esr2 (estrogen receptor 2 (beta))
- Fto (FTO alpha-ketoglutarate dependent dioxygenase)
- Ins1 (insulin I)
- Ins2 (insulin II)
- Insr (insulin receptor)
- Lepr (leptin receptor)
- Mc4r (melanocortin 4 receptor)
- Napepld (N-acyl phosphatidylethanolamine phospholipase D)
- Nmu (neuromedin U)
- Npsr1 (neuropeptide S receptor 1)
- Npy2r (neuropeptide Y receptor Y2)
- Pomc (pro-opiomelanocortin-alpha)
- Pyy (peptide YY)
- Retn (resistin)
- Rspo1 (R-spondin 1)
- Trh (thyrotropin releasing hormone)
- Ttc21b (tetratricopeptide repeat domain 21B)
- Ucn (urocortin)

Set: GOBP_NEGATIVE_REGULATION_OF_FEEDING_BEHAVIOR
negative regulation of feeding behavior
Exact source: GO:2000252
